Organism: Homo sapiens
Source: Harmonizome dataset Kinase Library Serine Threonine Kinome Atlas
Set type: kinase
Association: substrate-kinase associations from high-thorughput phosphoproteomics data
Measurement: protein phosphorylation by PSPA

Genes (100):
INTS3 ARHGEF12 SCAF1 PLXNB1 ARHGAP11A APTX KMT2A HEXIM1 TTN NCOR1 IER2 H2BC3 KATNIP PDE3A BEGAIN DR1 UBE2O LEMD2 KIF23 EHBP1L1 HEXD CD74 CTDP1 TRA2A EPS8L1
BTK DEPDC5 DMXL1 FLJ22184 CREBZF CCDC120 SASH3 SASH1 RECQL4 ZNF687 FRMD4B MLLT3 RBM34 MICAL3 PRICKLE3 SIK2 CTR9 AKAP12 KMT2D TRPS1 MVD SOX9 SRSF2 PHRF1 JADE2
LYAR LYL1 ANKRD33B MIDEAS POLR3C URI1 PRKD1 RARA SUPT16H SALL3 FHIP1B KCNN2 CHERP NFATC2 OBSCN SORBS2 FKBP15 RIPK1 DDA1 PHF20 PYGO2 MLXIPL ILDR1 DSP GRK7
IRAG2 STK11IP KANK1 USP34 KCNH2 PYGB PYGM EI24 BOD1L1 TWIST1 SETD2 PIANP PHC3 SRRM2 GPR15 HSD17B11 EPB41L4A RARG PREX1 ZC3H13 GRIN1 SECISBP2L MPIG6B ATOSB TOP2A

Gene set: RSK2
ribosomal protein S6 kinase, 90kDa, polypeptide 3. This gene encodes a member of the RSK (ribosomal S6 kinase) family of serine/threonine kinases. This kinase contains 2 non-identical kinase catalytic domains and phosphorylates various substrates, including members of the mitogen-activated kinase (MAPK) signalling pathway. The activity of this protein has been implicated in controlling cell growth and differentiation. Mutations in this gene have been associated with Coffin-Lowry syndrome (CLS). [provided by RefSeq, Jul 2008] (NCBI Entrez Gene Database, 6197)
